Guanidinoacetate methyltransferase deficiency
Homo sapiens, Orphanet rare diseases and associated genes

Guanidinoacetate methyltransferase (GAMT) deficiency is a creatine deficiency syndrome characterized by global developmental delay/intellectual disability (DD/ID), prominent speech delay, autistic/hyperactive behavioral disorders, seizures, and various types of pyramidal and/or extra-pyramidal manifestations.

Identifier: ORPHA:382
Parent terms: is a Creatine deficiency syndrome; is a Neurometabolic disease; is a Rare syndromic intellectual disability without multiple congenital anomalies/dysmorphic syndrome

Associated genes (1):
- GAMT (guanidinoacetate N-methyltransferase): disease-causing germline mutation(s), PMID:20301745
